# CHEMBL448620

Organism: Homo sapiens
Source: DSigDB
Evidence: Therapeutic Target Database

Inhibitor (8):
CACNA1C, CACNA1D, ADRA2C, ADRA1D, ADRA1B, ADRA2A, ADRA1A, ADRA2B
